Organism: Homo sapiens
Source: Alliance of Genome Resources disease annotations
Evidence codes: IAGP association of genotype and phenotype; IEP expression pattern

Associated genes (4):
- MMP9 (matrix metallopeptidase 9): marker, IEP PMID:23720035
- MMP2 (matrix metallopeptidase 2): marker, IEP PMID:23720035
- FN1 (fibronectin 1): marker, IEP PMID:12621118
- GNAQ (G protein subunit alpha q): implicated, IAGP

Disease: Sturge-Weber syndrome
A vascular disease characterized by intracranial vascular anomaly, leptomeningeal angiomatosis, facial cutaneous vascular malformations, and glaucoma that has material basis in somatic mutation in the GNAQ gene on chromosome 9q21.2.
Identifier: DOID:0111563
Synonyms: angiomatosis oculoorbital-thalamic syndrome; encephalofacial angiomatosis; encephalofacial hemangiomatosis syndrome; encephalotrigeminal angiomatosis; fourth phacomatosis; leptomeningeal angiomatosis
Parent terms: is a hemangioma; is a Neurocutaneous Syndromes; is a Angiomatosis
